Organism: Mus musculus
Source: Gene Ontology annotations
Aspect: biological process
Evidence codes: IDA direct assay; IEA electronic annotation; IMP mutant phenotype; ISO sequence orthology; ISS sequence or structural similarity

Genes annotated directly (9):
- Cd81 (CD81 antigen): involved in, IMP PMID:11046035; ISS; IEA; ISO
- Dennd1b (DENN domain containing 1B): involved in, IMP PMID:26774822; IEA; ISO
- Gata3 (GATA binding protein 3): acts upstream of or within, IMP PMID:15087456
- Il4 (interleukin 4): involved in, ISO
- Il6 (interleukin 6): involved in, IMP (has input Il10) PMID:11159963
- Nlrp3 (NLR family, pyrin domain containing 3): involved in, IMP PMID:26098997
- Prkcz (protein kinase C, zeta): involved in, IMP PMID:15987782
- Rsad2 (radical S-adenosyl methionine domain containing 2): involved in, IMP PMID:19047684
- Xcl1 (chemokine (C motif) ligand 1): involved in, IDA PMID:9973465

GO term: positive regulation of T-helper 2 cell cytokine production
Any process that activates or increases the frequency, rate or extent of T-helper 2 cell cytokine production.
Identifier: GO:2000553
Synonyms: positive regulation of Th2 cell cytokine production
Parent terms: is a positive regulation of T cell cytokine production; is a positive regulation of type 2 immune response; is a regulation of T-helper 2 cell cytokine production
Regulates: positively regulates T-helper 2 cell cytokine production
